Organism: Mus musculus
Source: Enrichr library MGI Mammalian Phenotype Level 4 2024
Set type: genes associated with a phenotype
Resource: http://www.informatics.jax.org/

Genes (14):
- Scara5 (scavenger receptor class A, member 5)
- Prkdc (protein kinase, DNA activated, catalytic polypeptide)
- Rela (Rela proto-oncogene, NFKB subunit)
- Dpp4 (dipeptidylpeptidase 4)
- Tgfb1 (transforming growth factor, beta 1)
- Spta1 (spectrin alpha, erythrocytic 1)
- Fasl (Fas ligand)
- Ace2 (angiotensin converting enzyme 2)
- Bsg (basigin)
- Fen1 (flap structure specific endonuclease 1)
- Sirt1 (sirtuin 1)
- Ptpn6 (protein tyrosine phosphatase, non-receptor type 6)
- Chd2 (chromodomain helicase DNA binding protein 2)
- Nfkbiz (nuclear factor of kappa light polypeptide gene enhancer in B cells inhibitor, zeta)

Gene list: Interstitial Pneumonia MP:0001862
